Set: ChIP_CHD7_19251738
Species: Homo sapiens
Database: Harmonizome dataset ESCAPE Omics Signatures of Genes and Proteins for Stem Cells
Study: PMID:19251738
Set type: PubMedID
Association: gene-PubMedID associations by PubMedID of publication reporting gene signature
Measurement: association by data aggregation

Genes (137):
- SHROOM1 (shroom family member 1)
- CAV1 (caveolin 1)
- SETD9 (SET domain containing 9)
- DDHD1 (DDHD domain containing 1)
- GTPBP10 (GTP binding protein 10)
- ARHGAP26 (Rho GTPase activating protein 26)
- CCDC93 (CCC complex scaffolding subunit CCDC93)
- RBM39 (RNA binding motif protein 39)
- SELENBP1 (selenium binding protein 1)
- BUD13 (BUD13 spliceosome associated protein)
- CGN (cingulin)
- TES (testin LIM domain protein)
- SEC63 (SEC63 protein translocation regulator)
- TRIM5 (tripartite motif containing 5)
- KATNAL1 (katanin catalytic subunit A1 like 1)
- ATP11A (ATPase phospholipid transporting 11A)
- PSMG1 (proteasome assembly chaperone 1)
- PISD (phosphatidylserine decarboxylase)
- HBE1 (hemoglobin subunit epsilon 1)
- XIAP (X-linked inhibitor of apoptosis)
- HOXA13 (homeobox A13)
- IKBKG (inhibitor of nuclear factor kappa B kinase regulatory subunit gamma)
- CFAP298 (cilia and flagella associated protein 298)
- CAPZA2 (capping actin protein of muscle Z-line subunit alpha 2)
- HBQ1 (hemoglobin subunit theta 1)
- SLC5A1 (solute carrier family 5 member 1)
- RAD50 (RAD50 double strand break repair protein)
- PIP5K1A (phosphatidylinositol-4-phosphate 5-kinase type 1 alpha)
- NLRP12 (NLR family pyrin domain containing 12)
- CTTNBP2 (cortactin binding protein 2)
- IFNAR2 (interferon alpha and beta receptor subunit 2)
- HOXA4 (homeobox A4)
- IL10RB (interleukin 10 receptor subunit beta)
- EXT1 (exostosin glycosyltransferase 1)
- SPAG4 (sperm associated antigen 4)
- KIR2DL1 (killer cell immunoglobulin like receptor, two Ig domains and long cytoplasmic tail 1)
- SPP2 (secreted phosphoprotein 2)
- MRPL23 (mitochondrial ribosomal protein L23)
- FBXO7 (F-box protein 7)
- HOXA5 (homeobox A5)
- HOXA3 (homeobox A3)
- CAV2 (caveolin 2)
- CACNG6 (calcium voltage-gated channel auxiliary subunit gamma 6)
- MED30 (mediator complex subunit 30)
- HOXA1 (homeobox A1)
- MOXD1 (monooxygenase DBH like 1)
- HOXA9 (homeobox A9)
- NDUFA3 (NADH:ubiquinone oxidoreductase subunit A3)
- GDI1 (GDP dissociation inhibitor 1)
- EVA1C (eva-1 homolog C)
- HOXA6 (homeobox A6)
- IRF1 (interferon regulatory factor 1)
- FOXP4 (forkhead box P4)
- FZD1 (frizzled class receptor 1)
- SLC22A11 (solute carrier family 22 member 11)
- DONSON (DNA replication fork stabilization factor DONSON)
- LENG9 (leukocyte receptor cluster member 9)
- TRAM1L1 (translocation associated membrane protein 1 like 1)
- CCN2 (cellular communication network factor 2)
- NFS1 (NFS1 cysteine desulfurase)
- MCF2L (MCF.2 cell line derived transforming sequence like)
- EEF1A1 (eukaryotic translation elongation factor 1 alpha 1)
- THOC2 (THO complex subunit 2)
- EVX1 (even-skipped homeobox 1)
- DKC1 (dyskerin pseudouridine synthase 1)
- FAM3A (FAM3 metabolism regulating signaling molecule A)
- MET (MET proto-oncogene, receptor tyrosine kinase)
- HOXA10 (homeobox A10)
- IFNAR1 (interferon alpha and beta receptor subunit 1)
- SYT8 (synaptotagmin 8)
- SYN3 (synapsin III)
- MAP3K1 (mitogen-activated protein kinase kinase kinase 1)
- TRIM6 (tripartite motif containing 6)
- OR51T1 (olfactory receptor family 51 subfamily T member 1)
- HOXA7 (homeobox A7)
- RPS9 (ribosomal protein S9)
- INHA (inhibin subunit alpha)
- STAG2 (STAG2 cohesin complex component)
- CDH2 (cadherin 2)
- RAB11FIP3 (RAB11 family interacting protein 3)
- POGZ (pogo transposable element derived with ZNF domain)
- PRKCG (protein kinase C gamma)
- SLC22A5 (solute carrier family 22 member 5)
- ST7 (suppression of tumorigenicity 7)
- SLC4A3 (solute carrier family 4 member 3)
- SNX27 (sorting nexin 27)
- DDX43 (DEAD-box helicase 43)
- IER5L (immediate early response 5 like)
- MRPS6 (mitochondrial ribosomal protein S6)
- PTPA (protein phosphatase 2 phosphatase activator)
- PAXBP1 (PAX3 and PAX7 binding protein 1)
- ATP5PO (ATP synthase peripheral stalk subunit OSCP)
- FGF1 (fibroblast growth factor 1)
- HOXA11 (homeobox A11)
- MTCP1 (mature T cell proliferation 1)
- ITSN1 (intersectin 1)
- MPP1 (MAGUK p55 scaffold protein 1)
- TCP10L (t-complex 10 like)
- CTAG1B (cancer/testis antigen 1B)
- STEAP1 (STEAP family member 1)
- HMGB1 (high mobility group box 1)
- VPS72 (vacuolar protein sorting 72 homolog)
- TIMP3 (TIMP metallopeptidase inhibitor 3)
- KHDC1 (KH domain containing 1)
- MDFIC (MyoD family inhibitor domain containing)
- CRAT (carnitine O-acetyltransferase)
- SERF2 (small EDRK-rich factor 2)
- IFNGR2 (interferon gamma receptor 2)
- OR51G2 (olfactory receptor family 51 subfamily G member 2)
- TH (tyrosine hydroxylase)
- TMEM50B (transmembrane protein 50B)
- F8A2 (coagulation factor VIII associated 2)
- EIF4ENIF1 (eukaryotic translation initiation factor 4E nuclear import factor 1)
- NR2E1 (nuclear receptor subfamily 2 group E member 1)
- DEPDC5 (DEP domain containing 5, GATOR1 subcomplex subunit)
- YWHAH-AS1 (YWHAH antisense RNA 1)
- UGT1A1 (UDP glucuronosyltransferase family 1 member A1)
- TRPM8 (transient receptor potential cation channel subfamily M member 8)
- CFTR (CF transmembrane conductance regulator)
- LINC02913 (long independently transcribed non-coding RNA 2913)
- BMP4 (bone morphogenetic protein 4)
- MIER3 (MIER family member 3)
- TUFT1 (tuftelin 1)
- AXIN1 (axin 1)
- SACK1C (scaffolding CK1 anchoring protein C)
- CHPF (chondroitin polymerizing factor)
- TP53BP1 (tumor protein p53 binding protein 1)
- SON (SON DNA and RNA binding protein)
- FLNA (filamin A)
- TRIM34 (tripartite motif containing 34)
- APOA1 (apolipoprotein A1)
- BRWD1 (bromodomain and WD repeat domain containing 1)
- RPL10 (ribosomal protein L10)
- CRYZL1 (crystallin zeta like 1)
- BCL11B (BCL11 transcription factor B)
- STEAP2 (STEAP2 metalloreductase)
- NRXN1 (neurexin 1)
